Decreased Intestinal Cholesterol Absorption MP:0002647
Mus musculus, Enrichr library MGI Mammalian Phenotype Level 4 2024

Set type: genes associated with a phenotype
Resource: http://www.informatics.jax.org/

Genes (13):
Hsd3b7 Abcb4 Cyp7a1 Cd36 Muc1 Lima1 Cyp8b1 Slc10a2 Abca1 Pnlip Cyp27a1 Soat2 Tm6sf2
